Fanconi anemia complementation group C
Mus musculus, Rat Genome Database disease ontology annotations

A Fanconi anemia that has material basis in homozygous or compound heterozygous mutation in the FANCC gene on chromosome 9q22.

Identifier: DOID:0111087
Synonyms: FA3; FAC; FACC; FANCC; FANCONI ANEMIA, GROUP C; FANCONI PANCYTOPENIA, TYPE 3
Parent terms: is a autosomal recessive disease; is a Fanconi anemia
Evidence codes: IAGP association of genotype and phenotype; ISO sequence orthology

Genes annotated directly (3):
- Aopep (aminopeptidase O): ISO from ClinVar PMID:25741868
- Dclre1b (DNA cross-link repair 1B): ISO from ClinVar PMID:25741868
- Fancc (Fanconi anemia, complementation group C): IAGP from MouseDO; ISO from OMIM; ISO from ClinVar PMID:08103176
